Organism: Homo sapiens
Source: Harmonizome dataset Reactome Pathways 2024
Set type: pathway
Association: protein-pathway associations from curated pathways
Measurement: association by literature curation

Genes (11):
- GSK3A (glycogen synthase kinase 3 alpha)
- UBE2I (ubiquitin conjugating enzyme E2 I)
- PARP10 (poly(ADP-ribose) polymerase family member 10)
- PARP6 (poly(ADP-ribose) polymerase family member 6)
- PARP14 (poly(ADP-ribose) polymerase family member 14)
- PARP8 (poly(ADP-ribose) polymerase family member 8)
- SUMO1 (small ubiquitin like modifier 1)
- PARP16 (poly(ADP-ribose) polymerase family member 16)
- PARP9 (poly(ADP-ribose) polymerase family member 9)
- PARP4 (poly(ADP-ribose) polymerase family member 4)
- GSK3B (glycogen synthase kinase 3 beta)

Gene set: Maturation of nucleoprotein_9683610
Link: https://reactome.org/PathwayBrowser/#/R-HSA-9683610
